# Otx2 (orthodenticle homeobox 2) (part 3 of 4)

Organism: Mus musculus
Source: TFLink, small- and large-scale evidence

Targets, continued:
Mis18a Mis18bp1 Misfa Misp Misp3 Mitd1 Mitf Mki67 Mkks Mkln1 Mknk1 Mknk2 Mkrn1 Mkrn2 Mkrn2os Mkrn3 Mkx Mlana Mlc1 Mlec Mlf1 Mlf2 Mlh1 Mlh3 Mlip
Mlkl Mllt1 Mllt10 Mllt11 Mllt3 Mllt6 Mlst8 Mlx Mlxip Mlxipl Mlycd Mmaa Mmab Mmachc Mmadhc Mmd Mmd2 Mme Mmel1 Mmgt1 Mmgt2 Mmp10 Mmp11 Mmp15 Mmp17
Mmp19 Mmp2 Mmp20 Mmp23 Mmp25 Mmp28 Mmp3 Mmp9 Mms19 Mms22l Mmut Mn1 Mnat1 Mnd1 Mndal Mns1 Mnt Mnx1 Moap1 Mob1a Mob1b Mob2 Mob3a Mob3b Mob3c
Mob4 Mobp Mocos Mocs2 Mocs3 Mogat2 Mogs Mok Mon1a Mon1b Mon2 Morc1 Morc2a Morc3 Morc4 Morf4l1 Morf4l2 Morn1 Morn3 Morn4 Morn5 Mosmo Mospd1 Mospd2 Mospd3
Mov10 Mov10l1 Moxd1 Mpc1 Mpc2 Mpdu1 Mpdz Mpeg1 Mpg Mphosph10 Mphosph6 Mphosph8 Mphosph9 Mpi Mpig6b Mplkip Mplkipl1 Mpnd Mpp1 Mpp2 Mpp3 Mpp4 Mpp7 Mpped1 Mpped2
Mprip Mpst Mpv17l Mpv17l2 Mpzl1 Mpzl2 Mpzl3 Mrap Mrap2 Mras Mrc2 Mre11a Mreg Mrfap1 Mrgbp Mrgpra6 Mrgpra9 Mrgprd Mrgpre Mri1 Mrln Mrm1 Mrm2 Mrm3 Mrnip
Mro Mroh1 Mroh2a Mroh3 Mroh4 Mroh6 Mroh7 Mroh8 Mrpl1 Mrpl10 Mrpl11 Mrpl12 Mrpl13 Mrpl14 Mrpl15 Mrpl16 Mrpl17 Mrpl18 Mrpl19 Mrpl2 Mrpl20 Mrpl21 Mrpl22 Mrpl23 Mrpl24
Mrpl27 Mrpl28 Mrpl3 Mrpl30 Mrpl32 Mrpl33 Mrpl34 Mrpl35 Mrpl36 Mrpl37 Mrpl38 Mrpl39 Mrpl4 Mrpl41 Mrpl42 Mrpl43 Mrpl44 Mrpl45 Mrpl46 Mrpl48 Mrpl49 Mrpl50 Mrpl51 Mrpl52 Mrpl53
Mrpl54 Mrpl55 Mrpl57 Mrpl58 Mrpl9 Mrps10 Mrps11 Mrps12 Mrps14 Mrps15 Mrps16 Mrps17 Mrps18a Mrps18c Mrps21 Mrps22 Mrps23 Mrps24 Mrps25 Mrps26 Mrps27 Mrps28 Mrps30 Mrps31 Mrps33
Mrps34 Mrps35 Mrps5 Mrps7 Mrps9 Mrrf Mrs2 Mrtfa Mrtfb Mrto4 Ms4a1 Ms4a18 Ms4a19 Ms4a4a Ms4a4b Ms4a4c Msantd1 Msantd2 Msantd3 Msc Msh2 Msh3 Msh5 Msh6 Msi1
Msl1 Msl2 Msl3 Msl3l2 Mslnl Msmo1 Msn Msrb1 Msrb2 Msrb3 Mst1r Mstn Msto1 Msx1 Msx2 Mt-Cyb Mt1 Mt2 Mt4 Mta2 Mta3 Mtap Mtarc2 Mtbp Mtch1
Mtch2 Mtcl1 Mtcl3 Mtdh Mterf1a Mterf1b Mterf2 Mterf3 Mterf4 Mtf1 Mtf2 Mtfmt Mtfp1 Mtfr1 Mtfr1l Mtfr2 Mtg1 Mtg2 Mthfd1 Mthfd1l Mthfd2 Mthfd2l Mthfr Mthfsd Mthfsl
Mtif2 Mtif3 Mtln Mtm1 Mtmr1 Mtmr10 Mtmr11 Mtmr12 Mtmr14 Mtmr2 Mtmr3 Mtmr4 Mtmr6 Mtmr7 Mtmr9 Mtnap1 Mtnd2 Mtnd5 Mtnd6 Mtnr1a Mto1 Mtor Mtpap Mtpn Mtr
Mtres1 Mtrex Mtrf1l Mtrr Mtss1 Mtss2 Mttp Mtus1 Mtus2 Mtx1 Mtx2 Muc1 Muc19 Muc2 Muc4 Mug1 Mul1 Mus81 Mutyh Mvb12a Mvb12b Mvd Mvk Mvp Mx2
Mxd1 Mxd3 Mxd4 Mxi1 Mxra8 Myadm Myadml2 Myb Mybbp1a Mybl2 Mybpc1 Mybphl Myc Mycbp Mycbp2 Mycbpap Mycl Mycn Myd88 Mydgf Myef2 Myf5 Myg1 Myh10 Myh11
Myh13 Myh14 Myh7b Myh9 Myl1 Myl12a Myl12b Myl2 Myl3 Myl4 Myl6 Myl6b Myl9 Mylip Mylk Mylk3 Mylpf Mymk Mymx Mynn Myo10 Myo15a Myo15b Myo18a Myo1b
Myo1c Myo1d Myo1e Myo1h Myo3b Myo5a Myo5b Myo6 Myo7a Myo9a Myo9b Myocd Myom3 Myorg Myoz2 Mypn Mypop Myrf Myrip Mysm1 Myt1 Myt1l Myzap Mzf1 Mzt1
Mzt2 N4bp2 N4bp2l1 N4bp2l2 N4bp3 Naa10 Naa12 Naa15 Naa16 Naa20 Naa25 Naa30 Naa35 Naa38 Naa40 Naa50 Naa60 Naaa Naalad2 Naaladl1 Nab2 Nabp1 Nabp2 Naca Nacad
Nacc1 Nacc2 Nadk Nadk2 Nadsyn1 Nae1 Naf1 Naga Nagk Naglu Nagpa Naif1 Naip2 Naip6 Nampt Nanog Nanp Nans Nap1l1 Nap1l2 Nap1l4 Napa Napb Napepld Napg
Naprt Narf Nars1 Nars2 Nasp Nat10 Nat14 Nat2 Nat8f1 Nat8f2 Nat8f4 Nat9 Natd1 Nav1 Nav2 Nav3 Naxd Naxe Nbdy Nbea Nbeal1 Nbeal2 Nbr1 Ncald Ncam1
Ncan Ncapd2 Ncapg Ncapg2 Ncaph Ncaph2 Ncbp1 Ncbp2 Ncbp2as2 Ncdn Nceh1 Ncf1 Ncf2 Ncf4 Nck1 Nck2 Nckap1 Nckap5 Nckap5l Ncln Ncmap Ncoa1 Ncoa2 Ncoa4 Ncoa5
Ncoa6 Ncoa7 Ncor2 Ncstn Ndc1 Nde1 Ndel1 Ndfip1 Ndfip2 Ndn Ndnf Ndor1 Ndrg1 Ndrg3 Ndrg4 Ndst3 Ndst4 Ndufa1 Ndufa10 Ndufa11 Ndufa12 Ndufa13 Ndufa2 Ndufa3 Ndufa5
Ndufa6 Ndufa7 Ndufa8 Ndufab1 Ndufaf1 Ndufaf2 Ndufaf3 Ndufaf4 Ndufaf5 Ndufaf6 Ndufaf7 Ndufaf8 Ndufb10 Ndufb11 Ndufb11b Ndufb2 Ndufb3 Ndufb4 Ndufb5 Ndufb6 Ndufb7 Ndufb8 Ndufb9 Ndufc1 Ndufc2
Ndufs1 Ndufs2 Ndufs3 Ndufs4 Ndufs5 Ndufs6 Ndufs7 Ndufs8 Ndufv1 Ndufv2 Ndufv3 Neb Nebl Necab1 Necab2 Necab3 Necap1 Necap2 Nectin1 Nectin2 Nectin3 Nectin4 Nedd1 Nedd4 Nedd4l
Nedd8 Nedd9 Nefh Nefl Nefm Negr1 Neil1 Neil2 Neil3 Nek1 Nek11 Nek2 Nek3 Nek4 Nek7 Nek8 Nek9 Nelfa Nelfb Nelfcd Nelfe Nell2 Nemf Nemp1 Nemp2
Nes Net1 Neto1 Neu2 Neurl1a Neurl1b Neurl2 Neurl4 Neurod1 Neurod4 Neurog1 Neurog3 Nexn Nf1 Nf2 Nfasc Nfat5 Nfatc2 Nfatc2ip Nfatc3 Nfatc4 Nfe2l1 Nfe2l2 Nfia Nfib
Nfic Nfix Nfkb1 Nfkb2 Nfkbia Nfkbib Nfkbid Nfkbil1 Nfkbiz Nfrkb Nfs1 Nfu1 Nfx1 Nfxl1 Nfya Nfyb Nfyc Ngdn Ngef Ngf Ngly1 Ngrn Nhej1 Nherf1 Nherf2
Nhlrc1 Nhlrc3 Nhp2 Nhs Nhsl1 Nhsl2 Niban1 Niban2 Nicn1 Nid2 Nif3l1 Nifk Nim1k Nin Ninj2 Ninl Nip7 Nipa2 Nipal1 Nipal2 Nipal3 Nipbl Nipsnap1 Nipsnap2 Nipsnap3a
Nipsnap3b Nisch Nit1 Nit2 Nkain2 Nkain3 Nkain4 Nkap Nkapd1 Nkapl Nkd2 Nkiras1 Nkiras2 Nkrf Nktr Nkx2-1 Nkx2-2 Nkx2-3 Nkx2-5 Nkx2-9 Nkx3-1 Nkx3-2 Nkx6-1 Nle1 Nlgn1
Nlgn2 Nlgn3 Nlk Nln Nlrc3 Nlrc4 Nlrp14 Nlrp3 Nlrp4a Nlrp5 Nlrp6 Nlrp9b Nlrp9c Nmbr Nmd3 Nme1 Nme3 Nme5 Nme7 Nme8 Nmi Nmnat2 Nmral1 Nmrk1 Nmt1
Nmt2 Nmu Nmur2 Nnat Nnmt Nnt Noa1 Nob1 Noc2l Noc3l Noc4l Noct Nod2 Nodal Nol10 Nol11 Nol12 Nol3 Nol4 Nol4l Nol6 Nol7 Nol8 Nol9 Nolc1
Nom1 Nomo1 Nono Nop10 Nop14 Nop16 Nop2 Nop53 Nop56 Nop58 Nop9 Nopchap1 Nos1 Nos1ap Nosip Notch1 Notch3 Noto Notum Nova1 Nova2 Noxo1 Noxred1 Npas2 Npat
Npbwr1 Npc1 Npc2 Npcd Npdc1 Npepps Npff Npffr2 Nphp1 Nphp3 Nphp4 Nphs1 Npl Nploc4 Npm1 Npm3 Npr1 Npr2 Nprl2 Nprl3 Npsr1 Nptn Nptx2 Nptxr Npy
Npy1r Npy2r Nqo1 Nr0b2 Nr1d1 Nr1d2 Nr1h2 Nr1h3 Nr1i3 Nr2c1 Nr2c2ap Nr2e1 Nr2e3 Nr2f1 Nr2f2 Nr2f6 Nr3c2 Nr4a1 Nr4a2 Nr5a1 Nr5a2 Nr6a1 Nradd Nrap Nrarp
Nras Nrbf2 Nrbp1 Nrcam Nrdc Nrde2 Nrep Nrf1 Nrg1 Nrg2 Nrg3 Nrg4 Nrip1 Nrip2 Nrl Nrp2 Nrros Nrsn1 Nrtn Nrxn1 Nrxn2 Nsa2 Nsd1 Nsd2 Nsd3
Nsdhl Nsf Nsfl1c Nsg1 Nsg2 Nsl1 Nsmaf Nsmce1 Nsmce2 Nsmce3 Nsmce4a Nsrp1 Nsun2 Nsun3 Nsun4 Nsun5 Nsun6 Nsun7 Nt5c Nt5c2 Nt5c3 Nt5c3b Nt5dc1 Nt5dc2 Nt5dc3
Nt5e Nt5el Nt5m Ntan1 Ntaq1 Ntf3 Ntf5 Nthl1 Ntm Ntmt1 Ntn1 Ntn3 Ntn4 Ntng1 Ntng2 Ntpcr Ntrk1 Ntrk2 Ntrk3 Nts Nuak1 Nuak2 Nub1 Nubp1 Nubp2
Nubpl Nucb1 Nucb2 Nucks1 Nucleolin Nudc Nudcd1 Nudcd2 Nudcd3 Nudt1 Nudt12 Nudt13 Nudt14 Nudt16 Nudt17 Nudt18 Nudt19 Nudt2 Nudt21 Nudt4 Nudt5 Nudt7 Nudt8 Nudt9 Nuf2
Nufip1 Nufip2 Numa1 Numb Numbl Nup107 Nup133 Nup153 Nup155 Nup160 Nup188 Nup205 Nup210 Nup214 Nup35 Nup37 Nup42 Nup43 Nup50 Nup54 Nup58 Nup62cl Nup85 Nup88 Nup93
Nupr2 Nus1 Nusap1 Nutf2 Nutm1 Nutm2 Nvl Nwd1 Nxf1 Nxn Nxnl1 Nxnl2 Nxpe2 Nxpe3 Nxph3 Nxph4 Nxt1 Nxt2 Nyap2 Nynrin Oacyl Oaf Oard1 Oas1a Oas1b
Oas1c Oas1g Oas1h Oas2 Oasl1 Oat Oaz1 Oaz2 Obi1 Obscn Obsl1 Oc90 Ociad1 Ociad2 Ocln Ocm Ocrl Odad1 Odad3 Odad4 Odam Odc1 Odf2 Odf2l Odr4
Ofd1 Oga Ogdh Ogdhl Ogfod1 Ogfod2 Ogfod3 Ogfr Ogfrl1 Ogg1 Ogn Ogt Oip5 Ola1 Olah Olfm1 Olfm2 Olfm3 Olfm5 Olfml1 Olfml2a Olfml2b Olfml3 Olig1 Olig2
Oma1 Onecut2 Oog4 Opa1 Opa3 Opalin Opcml Ophn1 Oplah Opn1sw Opn3 Oprl1 Oprm1 Optn Or10a3 Or10ah1-ps1 Or10ak13 Or10ak7 Or10ak9 Or10d4c Or10d5j Or10j27 Or10q1 Or10q1b Or10q3
Or11j4 Or13a19 Or13c25 Or13j1 Or13p4 Or14a257 Or1af1 Or1e23 Or1j10 Or1j11 Or1j13 Or1j21 Or1l8 Or2a12 Or2ag12 Or2bd2 Or2c1 Or2d3c Or2f1b Or2l5 Or2o1 Or4a76 Or4c126 Or4c15b Or4c35
Or4d5 Or4f56 Or4f60 Or4f61 Or51b4 Or51f1d Or51g1 Or51v8 Or52ab4 Or52ad1 Or52e8b Or52h9 Or52n4 Or52s19 Or52s1b Or5a3 Or5ak20 Or5al1 Or5al7 Or5aq7 Or5b107 Or5b109 Or5b24 Or5b96 Or5d47
Or5j3 Or5m5 Or5p5 Or5p51 Or5p55 Or5p72 Or5p80 Or6c1 Or6c38 Or6c66 Or6d12 Or6p1 Or6y1 Or6z5 Or6z7 Or7e178 Or7g17 Or7g18 Or7g21 Or7g30 Or7r1 Or8b36 Or8b37 Or8b43 Or8b8
Or8d1 Or8d1b Or8g19 Or8g2 Or8g21 Or8g2b Or8g30 Or8g33 Or8k17 Or8k3b Or8s16 Or8s5 Or8u8 Or8u9 Or9a2 Or9a7 Or9i16 Or9q2 Or9r3 Or9r7 Orai1 Orai3 Orc1 Orc2 Orc3
Orc4 Orc5 Orm3 Ormdl1 Ormdl2 Ormdl3 Os9 Osbp Osbp2 Osbpl10 Osbpl1a Osbpl2 Osbpl3 Osbpl5 Osbpl6 Osbpl7 Osbpl8 Osbpl9 Oscp1 Oser1 Osgep Osgepl1 Osgin2 Osr2 Ost4
Ostc Ostf1 Ostm1 Ostn Otof Otogl Otol1 Otop1 Otop2 Otop3 Otub1 Otub2 Otud1 Otud3 Otud4 Otud5 Otud6b Otud7a Otud7b Otulin Otulinl Otx1 Ovca2 Ovch2 Ovol1
Ovol2 Ovol3 Oxa1l Oxct1 Oxld1 Oxnad1 Oxr1 Oxsm Oxsr1 Oxt Oxtr P2rx2 P2rx3 P2rx4 P2rx7 P2ry14 P2ry6 P3h1 P3h2 P3h4 P3r3urf P4ha1 P4ha2 P4ha3 P4hb
P4htm Pa2g4 Pabir1 Pabir2 Pabir3 Pabpc1 Pabpc1l Pabpc4 Pabpn1 Pabpn1l Pacc1 Pacrg Pacrgl Pacs1 Pacsin2 Pacsin3 Padi3 Paf1 Pafah1b1 Pafah1b2 Pafah1b3 Pafah2 Pag1 Pagr1a Pagr1b
Pah Paics Paip1 Paip2 Paip2b Pak1 Pak1ip1 Pak2 Pak4 Pak5 Pak6 Pakap Palb2 Pald1 Palld Palm Pals2 Pam Pam16 Pamr1 Pan2 Pan3 Pank1 Pank2 Pank3
Pank4 Panx1 Paox Papola Papolg Pappa Pappa2 Papss1 Papss2 Paqr3 Paqr6 Paqr8 Paqr9 Pard3 Pard3b Pard6a Pard6b Parg Park7 Parl Parm1 Parn Parp10 Parp11 Parp14
Parp2 Parp3 Parp4 Parp6 Parp8 Parp9 Parpbp Pars2 Parva Parvb Parvg Pask Pate1 Pate2 Pate5 Patj Patl1 Patz1 Pawr Pax2 Pax5 Pax6 Pax8 Pax9 Paxbp1
Paxip1 Paxx Pbdc1 Pbk Pbld1 Pbld2 Pbrm1 Pbx1 Pbx3 Pbx4 Pbxip1 Pcare Pcbd2 Pcbp1 Pcbp2 Pcbp3 Pcbp4 Pcca Pccb Pcdh1 Pcdh10 Pcdh11x Pcdh12 Pcdh15 Pcdh17
Pcdh18 Pcdh19 Pcdh7 Pcdh8 Pcdh9 Pcdha10 Pcdha2 Pcdha3 Pcdha4 Pcdha4b Pcdha5 Pcdhac1 Pcdhac2 Pcdhb1 Pcdhb11 Pcdhb14 Pcdhb16 Pcdhb18 Pcdhb2 Pcdhb21 Pcdhb22 Pcdhb7 Pcdhga10 Pcdhga4 Pcdhga6
Pcdhga9 Pcdhgb1 Pcdhgb4 Pcdhgb6 Pcdhgb7 Pcdhgc3 Pcdhgc4 Pcdhgc5 Pced1a Pced1b Pcf11 Pcgf1 Pcgf2 Pcgf3 Pcgf5 Pcid2 Pcif1 Pck2 Pclo Pcm1 Pcmt1 Pcmtd1 Pcmtd2 Pcna Pcnp
Pcnt Pcnx1 Pcnx2 Pcnx3 Pcnx4 Pcolce Pcolce2 Pcp2 Pcp4 Pcsk2 Pcsk4 Pcsk5 Pcsk6 Pcsk7 Pcsk9 Pcx Pcyox1 Pcyox1l Pcyt1b Pcyt2 Pdap1 Pdc Pdcd1 Pdcd10 Pdcd11
Pdcd2 Pdcd2l Pdcd4 Pdcd5 Pdcd6 Pdcd6ip Pdcd7 Pdcl Pdcl3 Pde10a Pde11a Pde12 Pde1a Pde1c Pde3b Pde4a Pde4b Pde4c Pde4d Pde4dip Pde5a Pde6a Pde6b Pde6c Pde6d
Pde6g Pde6h Pde7a Pde7b Pde8a Pde8b Pde9a Pdf Pdgfa Pdgfc Pdgfd Pdgfra Pdgfrb Pdha1 Pdhb Pdia2 Pdia3 Pdia4 Pdia5 Pdia6 Pdik1l Pdk1 Pdk2 Pdk3 Pdk4
Pdlim1 Pdlim2 Pdlim3 Pdlim4 Pdlim5 Pdlim7 Pdp1 Pdpk1 Pdpn Pdrg1 Pds5a Pds5b Pdss1 Pdss2 Pdx1 Pdxdc1 Pdxk Pdxp Pdzd11 Pdzd2 Pdzd4 Pdzd7 Pdzd8 Pdzd9 Pdzk1
Pdzph1 Pdzrn4 Pea15a Peak1 Pear1 Pebp1 Pebp4 Pecam1 Pecr Peds1 Pef1 Peg10 Peg12 Peg3 Peli1 Peli2 Peli3 Pelo Pemt Pepd Per1 Per2 Perp Pes1 Pet100
Pet117 Pex1 Pex10 Pex11a Pex11b Pex11g Pex12 Pex13 Pex16 Pex19 Pex26 Pex3 Pex5 Pex5l Pex6 Pex7 Pfas Pfdn1 Pfdn2 Pfdn4 Pfdn5 Pfkfb1 Pfkfb2 Pfkfb3 Pfkfb4
Pfkl Pfkm Pfkp Pfn2 Pfn4 Pgam1 Pgam2 Pgam5 Pgap1 Pgap2 Pgap3 Pgap4 Pgap6 Pgbd1 Pgbd5 Pgghg Pgk1 Pgls Pglyrp1 Pglyrp3 Pglyrp4 Pgm2 Pgm2l1 Pgm3 Pgpep1l
Pgrmc1 Pgrmc2 Pgs1 Phactr1 Phactr2 Phactr3 Phactr4 Phax Phb1 Phb2 Phc2 Phc3 Pheta2 Phf10 Phf12 Phf13 Phf14 Phf19 Phf20 Phf21a Phf21b Phf23 Phf24 Phf3 Phf5a
Phf7 Phf8 Phgdh Phip Phka1 Phka2 Phkb Phkg1 Phkg2 Phlda1 Phlda3 Phldb1 Phldb2 Phlpp1 Phlpp2 Phospho1 Phospho2 Phox2b Phpt1 Phrf1 Phtf1 Phtf2 Phyh Phyhd1 Phyhipl
Phykpl Pi4k2a Pi4ka Pi4kb Pias1 Pias3 Pias4 Pibf1 Picalm Pick1 Pid1 Pidd1 Pierce2 Piezo1 Piezo2 Pif1 Piga Pigb Pigc Pigf Pigg Pigh Pigk Pigl Pigm
Pign Pigo Pigq Pigr Pigs Pigt Pigu Pigv Pigw Pigx Pigyl Pigz Pih1d1 Pih1d2 Pik3c2a Pik3c2b Pik3c2g Pik3c3 Pik3ca Pik3cd Pik3cg Pik3ip1 Pik3r1 Pik3r2 Pik3r3
Pik3r4 Pikfyve Pim2 Pim3 Pimreg Pin1 Pin1rt1 Pin4 Pink1 Pinlyp Pip4k2a Pip4k2b Pip4p1 Pip4p2 Pip5k1a Pip5k1b Pip5k1c Pip5kl1 Pipox Pisd Pithd1 Pitpna Pitpnb Pitpnc1 Pitpnm1
Pitpnm2 Pitpnm3 Pitrm1 Pitx2 Pitx3 Piwil1 Piwil2 Piwil4 Pja2 Pjvk Pkd1 Pkd2l2 Pkdcc Pkdrej Pkia Pkib Pkig Pklr Pkm Pkmyt1 Pkn1 Pkn2 Pkn3 Pknox1 Pknox2
Pkp1 Pkp2 Pkp3 Pkp4 Pla2g10 Pla2g12a Pla2g15 Pla2g2d Pla2g4a Pla2g4b Pla2g4c Pla2g4e Pla2g5 Pla2g6 Pla2g7 Pla2r1 Plaa Plaat5 Plac8 Plag1 Plagl1 Plagl2 Plat Plau Plbd2
Plcb1 Plcb2 Plcb3 Plcb4 Plcd1 Plcd3 Plcd4 Plcg1 Plcg2 Plch1 Plch2 Plcxd1 Plcxd2 Plcxd3 Pld1 Pld3 Pld4 Pld5 Pld6 Plec Plek Plekha1 Plekha2 Plekha3 Plekha4
Plekha5 Plekha6 Plekha7 Plekha8 Plekhb1 Plekhb2 Plekhd1 Plekhf1 Plekhf2 Plekhg1 Plekhg2 Plekhg4 Plekhg5 Plekhh1 Plekhh2 Plekhh3 Plekhj1 Plekhm1 Plekhm2 Plekhm3 Plekho1 Plekho2 Plekhs1 Plg Plgrkt
Plin2 Plin3 Plin4 Plin5 Plk1 Plk2 Plk3 Plk4 Plk5 Pln Plod1 Plod2 Plod3 Plp2 Plpp1 Plpp3 Plpp5 Plpp7 Plppr2 Plppr5 Plrg1 Pls1 Pls3 Plscr1 Plscr1l1
Pltp Plxdc2 Plxna1 Plxna2 Plxnb1 Plxnb2 Pm20d1 Pm20d2 Pmch Pmepa1 Pmf1 Pml Pmm1 Pmm2 Pmp22 Pmpca Pmpcb Pms1 Pms2 Pmvk Pnck Pnisr Pnkd Pnkp Pnldc1
Pnma1 Pnma2 Pnn Pno1 Pnp Pnpla2 Pnpla3 Pnpla6 Pnpla7 Pnpla8 Pnpo Pnpt1 Pnrc1 Pnrc2 Poc1a Poc1b Poc5 Podn Podxl Podxl2 Pofut1 Pofut2 Pofut4 Pogk Poglut1
Poglut2 Pogz Pola1 Pola2 Polb Pold1 Pold2 Pold3 Pold4 Poldip2 Poldip3 Pole Pole3 Pole4 Polg Polg2 Polh Poli Polk Poll Polm Poln Polq Polr1a Polr1b
Polr1c Polr1d Polr1e Polr1f Polr1g Polr1h Polr1has Polr2a Polr2b Polr2c Polr2d Polr2e Polr2f Polr2g Polr2h Polr2i Polr2j Polr2k Polr2l Polr2m Polr3a Polr3b Polr3c Polr3d Polr3e
Polr3f Polr3g Polr3gl Polr3h Polr3k Polrmt Pom121l2 Pomgnt1 Pomgnt2 Pomk Pomp Pomt1 Pomt2 Pon1 Pon2 Pop1 Pop4 Pop5 Pop7 Popdc1 Popdc2 Popdc3 Por Porcn Postn
Pot1a Pot1b Pou1f1 Pou2af1 Pou2f1 Pou2f2 Pou3f4 Pou4f1 Pou5f1 Pou6f1 Pou6f2 Ppa1 Ppa2 Ppan Ppard Ppargc1a Ppargc1b Ppat Ppcdc Ppcs Ppdpf Ppef2 Ppfia1 Ppfia2 Ppfia3
Ppfibp1 Ppfibp2 Pphln1 Ppia Ppib Ppic Ppid Ppie Ppif Ppig Ppih Ppil1 Ppil2 Ppil3 Ppil4 Ppil6 Ppip5k1 Ppip5k2 Ppm1a Ppm1b Ppm1d Ppm1e Ppm1g Ppm1h Ppm1j
Ppm1k Ppm1l Ppm1n Ppme1 Ppox Ppp1cb Ppp1cc Ppp1r10 Ppp1r11 Ppp1r12a Ppp1r12b Ppp1r12c Ppp1r13b Ppp1r13l Ppp1r14a Ppp1r14b Ppp1r14bl Ppp1r14c Ppp1r14d Ppp1r15a Ppp1r15b Ppp1r16a Ppp1r16b Ppp1r18 Ppp1r1a
Ppp1r1b Ppp1r1c Ppp1r2 Ppp1r21 Ppp1r26 Ppp1r35 Ppp1r36dn Ppp1r37 Ppp1r3b Ppp1r3c Ppp1r3e Ppp1r42 Ppp1r7 Ppp1r8 Ppp1r9a Ppp1r9b Ppp2ca Ppp2cb Ppp2r1a Ppp2r1b Ppp2r2b Ppp2r2d Ppp2r3a Ppp2r3c Ppp2r5a
Ppp2r5b Ppp2r5c Ppp2r5d Ppp2r5e Ppp3ca Ppp3cb Ppp3r1 Ppp4c Ppp4r1 Ppp4r2 Ppp4r3a Ppp4r3b Ppp4r4 Ppp5c Ppp6c Ppp6r1 Ppp6r2 Ppp6r3 Pprc1 Ppt1 Ppt2 Pptc7 Ppy Pqbp1 Pradc1
Praf2 Prag1 Pram1 Prame62 Pramel12 Pramel13 Pramel51 Prc1 Prcc Prcd Prcp Prdm1 Prdm10 Prdm11 Prdm12 Prdm13 Prdm14 Prdm15 Prdm16 Prdm2 Prdm4 Prdm6 Prdm8 Prdm9 Prdx1
Prdx2 Prdx3 Prdx5 Prdx6 Preb Prelid1 Prelid2 Prelid3a Prelid3b Prelp Prep Prepl Prex1 Prex2 Prickle1 Prickle2 Prickle3 Prickle4 Prim1 Prim2 Prima1 Primpol Prkaa1 Prkab1 Prkab2
Prkaca Prkacb Prkag1 Prkag2 Prkag3 Prkar1a Prkar1b Prkar2a Prkca Prkcb Prkce Prkcg Prkci Prkcq Prkcsh Prkcz Prkd2 Prkd3 Prkdc Prkg1 Prkg2 Prkn Prkra Prkrip1 Prkx
Prl Prl3c1 Prl4a1 Prl6a1 Prl8a1 Prl8a2 Prlr Prmt2 Prmt3 Prmt5 Prmt6 Prmt7 Prmt8 Prn Prnd Prnp Prob1 Proca1 Procr Prodh Prok1 Prokr1 Prol1 Prom1 Prom2
Prop1 Prorp Prorsd1 Pros1 Proser1 Proser3 Prox1 Proz Prpf18 Prpf19 Prpf3 Prpf31 Prpf38a Prpf38b Prpf4 Prpf40a Prpf40b Prpf4b Prpf6 Prpf8 Prph2 Prps1 Prps1l3 Prps2 Prpsap1
Prpsap2 Prr11 Prr12 Prr13 Prr14 Prr14l Prr15 Prr15l Prr19 Prr22 Prr23a2 Prr27 Prr29 Prr3 Prr36 Prr5l Prrc1 Prrc2a Prrc2b Prrc2c Prrg2 Prrg3 Prrt1 Prrt1b Prrt2
Prrt3 Prrt4 Prrx1 Prss12 Prss16 Prss2 Prss23 Prss28 Prss33 Prss34 Prss35 Prss36 Prss38 Prss41 Prss44 Prss46 Prss48 Prss57 Prtg Prune1 Prxl2a Prxl2b Prxl2c Psap Psat1
Psd Psd2 Psd3 Psd4 Psen1 Psen2 Psenen Psg16 Psg29 Psip1 Pskh1 Psma1 Psma2 Psma3 Psma4 Psma5 Psma6 Psma7 Psmb1 Psmb10 Psmb2 Psmb3 Psmb4 Psmb5 Psmb6
Psmb7 Psmb8 Psmc1 Psmc2 Psmc3 Psmc3ip Psmc4 Psmc5 Psmc6 Psmd1 Psmd10 Psmd11 Psmd12 Psmd13 Psmd14 Psmd2 Psmd3 Psmd4 Psmd5 Psmd6 Psmd7 Psmd8 Psmd9 Psme1 Psme2
Psme3 Psme3ip1 Psme4 Psmf1 Psmg2 Psmg3 Psmg4 Pspc1 Psph Psrc1 Pstk Pstpip1 Pstpip2 Ptbp1 Ptbp2 Ptbp3 Ptcd1 Ptcd2 Ptcd3 Ptch1 Ptch2 Ptcra Ptdss1 Ptdss2 Pten
Pter Ptf1a Ptger2 Ptges Ptges2 Ptges3 Ptgfr Ptgis Ptgr2 Ptgr3 Ptgs1 Ptgs2 Pth Pth1r Pth2r Ptk2b Ptk7 Ptma Ptms Ptn Ptov1 Ptp4a1 Ptp4a3 Ptpa Ptpn1
Ptpn11 Ptpn12 Ptpn13 Ptpn14 Ptpn2 Ptpn20 Ptpn21 Ptpn22 Ptpn23 Ptpn3 Ptpn4 Ptpn5 Ptpn6 Ptpn9 Ptprc Ptprd Ptpre Ptprf Ptprg Ptprh Ptprj Ptprn Ptpro Ptprr Ptprs
Ptprt Ptpru Ptprz1 Ptrh2 Ptrhd1 Pts Pttg1 Pttg1ip Pttg1ip2 Ptx3 Pudp Puf60 Pum1 Pum2 Pum3 Pura Purb Purg Pus1 Pus10 Pus3 Pus7 Pus7l Pusl1 Pvalb
Pvr Pwp1 Pwp2 Pwwp2a Pwwp2b Pwwp3a Pwwp3b Pxdn Pxk Pxmp2 Pxmp4 Pxn Pxt1 Pxylp1 Pycard Pycr2 Pycr3 Pygb Pygl Pygm Pygo2 Pym1 Pyroxd1 Pyroxd2 Pzp2
Qars1 Qdpr Qki Qng1 Qpct Qpctl Qprt Qrich1 Qrich2 Qser1 Qsox1 Qsox2 Qtgal Qtman Qtrt1 Qtrt2 R3hcc1 R3hcc1l R3hdm1 R3hdm2 R3hdm4 Rab10 Rab11a Rab11fip3 Rab11fip4
Rab11fip5 Rab12 Rab13 Rab14 Rab15 Rab18 Rab19 Rab1a Rab1b Rab21 Rab22a Rab23 Rab24 Rab25 Rab27a Rab28 Rab2b Rab30 Rab32 Rab33b Rab34 Rab36 Rab37 Rab38 Rab3a
Rab3b Rab3c Rab3d Rab3gap1 Rab3gap2 Rab3il1 Rab3ip Rab40c Rab42 Rab43 Rab4a Rab4b Rab5a Rab5b Rab5c Rab5if Rab6a Rab7 Rab8a Rab8b Rab9 Rabac1 Rabep1 Rabep2 Rabepk
Rabgap1 Rabgap1l Rabgef1 Rabggta Rabggtb Rabif Rabl2 Rabl3 Rabl6 Rac1 Rac3 Racgap1 Rack1 Rad1 Rad17 Rad18 Rad21 Rad23a Rad23b Rad50 Rad51 Rad51ap1 Rad51ap2 Rad51b Rad51d
Rad52 Rad54b Rad54l Rad54l2 Rad9b Radil Rae1 Raet1e Raf1 Rai1 Rai14 Rala Ralb Ralbp1 Ralgapa2 Ralgapb Ralgds Ralgps1 Ralgps2 Raly Ramac Ramacl Ramp1 Ramp2 Ramp3
Ran Ranbp10 Ranbp17 Ranbp2 Ranbp3 Ranbp6 Ranbp9 Rangap1 Rangrf Rap1a Rap1b Rap1gap Rap1gds1 Rap2a Rap2c Rapgef1 Rapgef2 Rapgef3 Rapgef4 Rapgef6 Rapgefl1 Raph1 Rara Rarb Rarg
Rarres1 Rars1 Rars2 Rasa1 Rasa2 Rasa3 Rasa4 Rasal1 Rasal2 Rasal3 Rasef Rasgef1a Rasgef1b Rasgef1c Rasgrf2 Rasgrp2 Rasgrp3 Rasgrp4 Rasl10a Rasl10b Rasl11b Rasl2-9 Rassf1 Rassf2 Rassf3
Rassf4 Rassf5 Rassf6 Rassf7 Rassf9 Raver1 Rax Rb1cc1 Rbak Rbbp5 Rbbp6 Rbbp7 Rbbp8 Rbbp8nl Rbbp9 Rbck1 Rbfa Rbfox3 Rbis Rbks Rbl1 Rbl2 Rbm10 Rbm11 Rbm12
Rbm12b2 Rbm14 Rbm15 Rbm15b Rbm17 Rbm18 Rbm19 Rbm20 Rbm22 Rbm24 Rbm25 Rbm26 Rbm27 Rbm28 Rbm3 Rbm33 Rbm34 Rbm38 Rbm39 Rbm4 Rbm41 Rbm42 Rbm43 Rbm44 Rbm45
Rbm46 Rbm47 Rbm48 Rbm4b Rbm5 Rbm6 Rbm7 Rbm8a Rbms1 Rbms2 Rbms3 Rbmx Rbmx2 Rbmxl1 Rbmxl2 Rbp2 Rbp3 Rbp7 Rbpj Rbpjl Rbpms Rbpms2 Rbsn Rbx1 Rc3h1
Rc3h2 Rcan1 Rcan2 Rcan3 Rcbtb1 Rcbtb2 Rcc1 Rcc1l Rcc2 Rccd1 Rce1 Rchy1 Rcl1 Rcn1 Rcn2 Rcn3 Rcor1 Rcor2 Rcor3 Rcsd1 Rcvrn Rd3 Rd3l Rdh1 Rdh10
Rdh11 Rdh12 Rdh13 Rdh16f1 Rdh5 Rdh8 Rdm1 Rdx Rec114 Rec8 Reck Recql Recql4 Recql5 Reep2 Reep3 Reep4 Reep5 Reep6 Reg3g Relb Relch Rell1 Rell2 Reln
Relt Rem1 Rem2 Ren1 Renbp Repin1 Reps1 Reps2 Rer1 Rerg Rest Retreg2 Retreg3 Retsat Rev1 Rev3l Rex1bd Rexo1 Rexo2 Rexo4 Rexo5 Rfc1 Rfc2 Rfc3 Rfc4
Rfc5 Rfesd Rffl Rfk Rflna Rfng Rftn2 Rfx1 Rfx2 Rfx4 Rfx5 Rfx6 Rfx7 Rfx8 Rfxank Rgl1 Rgma Rgmb Rgr Rgs10 Rgs12 Rgs13 Rgs16 Rgs17 Rgs19
Rgs2 Rgs20 Rgs22 Rgs3 Rgs4 Rgs6 Rgs7 Rgs7bp Rgs8 Rgs9 Rgsl1 Rhbdd1 Rhbdd2 Rhbdd3 Rhbdf1 Rhbdf2 Rhbdl2 Rhbg Rhcg Rhd Rheb Rhebl1 Rhno1 Rho Rhoa
Rhob Rhobtb1 Rhobtb2 Rhobtb3 Rhoc Rhod Rhof Rhog Rhoh Rhoj Rhoq Rhot1 Rhot2 Rhou Rhpn1 Rhpn2 Ribc1 Ribc2 Ric1 Ric3 Ric8a Ric8b Rictor Rida Rif1
Rigi Riiad1 Rilp Rilpl1 Rilpl2 Rimbp2 Rimklb Rims2 Rims3 Rims4 Rin1 Rin2 Rin3 Rint1 Riok2 Riok3 Riox1 Riox2 Ripk2 Ripk4 Ripor1 Ripor2 Ripor3 Ripply1 Ripply3
Rit1 Rita1 Rlbp1 Rlf Rlim Rln1 Rln3 Rmc1 Rmdn1 Rmdn3 Rmi1 Rmi2 Rmnd1 Rmnd5a Rmnd5b Rmp64 Rnase1 Rnase12 Rnase4 Rnase6 Rnase9 Rnaseh1 Rnaseh2a Rnaseh2b Rnaseh2c
Rnasel Rnd1 Rnd2 Rnd3 Rnf10 Rnf103 Rnf11 Rnf111 Rnf112 Rnf113a1 Rnf113a2 Rnf114 Rnf115 Rnf121 Rnf122 Rnf123 Rnf125 Rnf126 Rnf128 Rnf13 Rnf130 Rnf135 Rnf139 Rnf14 Rnf141
Rnf144a Rnf144b Rnf145 Rnf146 Rnf149 Rnf150 Rnf152 Rnf157 Rnf166 Rnf167 Rnf169 Rnf17 Rnf170 Rnf181 Rnf182 Rnf183 Rnf185 Rnf187 Rnf19b Rnf2 Rnf20 Rnf207 Rnf208 Rnf213 Rnf214
Rnf216 Rnf220 Rnf224 Rnf225 Rnf24 Rnf25 Rnf26 Rnf26rt Rnf31 Rnf32 Rnf34 Rnf38 Rnf4 Rnf40 Rnf41 Rnf43 Rnf44 Rnf5 Rnf6 Rnf7 Rnf8 Rnft1 Rnft2 Rngtt Rnh1
Rnmt Rnpc3 Rnpep Rnpepl1 Rnps1 Ro60 Robo1 Robo2 Robo3 Robo4 Rock1 Rock2 Rogdi Rom1 Romo1 Ropn1 Ropn1l Ror1 Ror2 Rora Rorb Rorc Rp1 Rp1l1 Rp2
Rpa1 Rpa3 Rpain Rpap1 Rpap2 Rpap3 Rpe65 Rpf1 Rpf2 Rpgr Rpgrip1 Rpgrip1l Rph3al Rpia Rpl10 Rpl10a Rpl11 Rpl12 Rpl13 Rpl13a Rpl14 Rpl15 Rpl18 Rpl18a Rpl19
Rpl21 Rpl22 Rpl22l1 Rpl23 Rpl23a Rpl24 Rpl26 Rpl27 Rpl27a Rpl27rt Rpl28 Rpl29 Rpl3 Rpl30 Rpl31 Rpl32 Rpl34 Rpl35 Rpl35a Rpl36 Rpl36a Rpl37 Rpl37a Rpl38 Rpl39
Rpl39l Rpl3l Rpl4 Rpl41 Rpl5 Rpl6 Rpl7 Rpl7a Rpl7l1 Rpl8 Rpl9 Rplp0 Rplp1 Rplp2 Rpn1 Rpn2 Rpp14 Rpp21 Rpp25l Rpp30 Rpp38 Rpp40 Rprd1a Rprd1b Rprd2
Rprm Rprml Rps10 Rps11 Rps12 Rps13 Rps14 Rps15 Rps15a Rps16 Rps17 Rps19 Rps19bp1 Rps2 Rps20 Rps21 Rps23 Rps23rg1 Rps24 Rps25 Rps26 Rps27a Rps27l Rps28 Rps29
Rps3 Rps3a1 Rps4x Rps5 Rps6 Rps6ka1 Rps6ka2 Rps6ka3 Rps6ka5 Rps6ka6 Rps6kb1 Rps6kb2 Rps6kc1 Rps6kl1 Rps7 Rps8 Rps9 Rpsa Rptn Rptor Rpusd1 Rpusd2 Rpusd3 Rpusd4 Rrad
Rraga Rragb Rragc Rragd Rras Rrbp1 Rreb1 Rrh Rrm1 Rrm2 Rrm2b Rrn3 Rrp1 Rrp12 Rrp15 Rrp1b Rrp36 Rrp7a Rrp8 Rrp9 Rrs1 Rs1 Rsad1 Rsad2 Rsbn1l
Rsf1 Rskr Rsl1 Rsl1d1 Rsl24d1 Rsph1 Rsph10b Rsph3a Rsph3b Rsph4a Rsph6a Rsph9 Rspo2 Rspo3 Rspo4 Rspry1 Rsrc1 Rsrc2 Rsrp1 Rsu1 Rtbdn Rtca Rtcb Rtel1 Rtf1
Rtf2 Rtkn Rtkn2 Rtl6 Rtl8b Rtl8c Rtn1 Rtn2 Rtn3 Rtn4 Rtn4ip1 Rtn4rl1 Rtp3 Rtraf Rttn Rubcn Rubcnl Rufy1 Rufy2 Rufy3 Rundc3a Rundc3b Runx1t1 Runx2 Rusc1
Rusc2 Rusf1 Ruvbl1 Ruvbl2 Rwdd1 Rwdd2b Rwdd3 Rwdd4a Rxfp1 Rxfp2 Rxfp3 Rxra Rxrg Rxylt1 Rybp Ryk Ryr1 Ryr2 Ryr3 S100a1 S100a10 S100a16 S100a3 S100a5 S100a6
S100pbp S1pr1 S1pr2 S1pr3 S1pr5 Saal1 Sac3d1 Sack1a Sack1b Sack1d Sack1e Sack1h Sacm1l Sacs Sae1 Safb Safb2 Sag Sall2 Sall4 Samd1 Samd10 Samd11 Samd13 Samd15
Samd4 Samd5 Samd7 Samd8 Samd9l Samhd1 Samm50 Samsn1 Samtor Sanbr Sap30 Sap30bp Sapcd2 Sar1a Sar1b Sardh Sarm1 Sarnp Sars1 Sars2 Sart1 Sart3 Sash1 Sass6 Sat1
Sat2 Satb1 Satb2 Sav1 Saxo1 Saxo5 Sbds Sbf1 Sbf2 Sbk1 Sbk2 Sbno1 Sbp Sbpl Sc5d Scaf1 Scaf11 Scaf4 Scaf8 Scai Scamp1 Scamp2 Scamp3 Scamp4 Scamp5
Scand1 Scap Scara3 Scara5 Scarb1 Scarb2 Scarf1 Scarf2 Scart2 Sccpdh Scd1 Scd2 Scel Scfd1 Scfd2 Scg2 Scg3 Scg5 Scgb1c1 Scgn Schip1 Sclt1 Scly Scmh1 Scml2
Scml4 Scn1a Scn2a Scn2b Scn3a Scn3b Scn7a Scn8a Scnm1 Scnn1a Scnn1b Scnn1g Sco1 Sco2 Scoc Scp2 Scpep1 Scrib Scrn1 Scrn2 Scrn3 Scrt1 Scube1 Scube3 Scyl1
Scyl2 Scyl3 Sdad1 Sdc1 Sdc2 Sdc4 Sdcbp Sdccag8 Sde2 Sdf2 Sdf2l1 Sdf4 Sdha Sdhaf2 Sdhaf3 Sdhaf4 Sdhb Sdhd Sdk1 Sdk2 Sdr16c5 Sdr39u1 Sdr42e1 Sdr9c7 Sds
Sebox Sec11a Sec11c Sec13 Sec14l1 Sec14l2 Sec14l5 Sec16a Sec16b Sec22a Sec22b Sec22c Sec23a Sec23b Sec23ip Sec24a Sec24b Sec24c Sec24d Sec31a Sec31b Sec61a1 Sec61a2 Sec61b Sec61g
Sec62 Sec63 Secisbp2 Secisbp2l Seh1l Sel1l Sel1l2 Sel1l3 Selenbp1 Selenof Selenoh Selenoi Selenok Selenom Selenoo Selenop Selenos Selenot Selenow Sell Selp Sem1 Sema3a Sema3b Sema3d
Sema3e Sema3f Sema4a Sema4b Sema4c Sema4d Sema5b Sema6a Sema6b Sema6c Sema6d Sema7a Semg1 Senp1 Senp2 Senp3 Senp5 Senp6 Senp7 Senp8 Sephs1 Sepsecs Septin1 Septin11 Septin14
Septin2 Septin4 Septin7 Septin8 Septin9 Serac1 Serbp1 Serf1 Serf2 Sergef Serhl Serinc1 Serinc3 Serinc4 Serinc5 Serp1 Serpina3c Serpina3f Serpina3g Serpina3i Serpina3n Serpinb5 Serpinb6a Serpinb6b Serpinb6c
Serpinb8 Serpinb9 Serpinb9b Serpinb9g Serpine1 Serpine2 Serpine3 Serpinf1 Serping1 Serpinh1 Serpini1 Sertad1 Sertad2 Sertad3 Sertad4 Sertm1 Sertm2 Sesn1 Sesn2 Sesn3 Sestd1 Set Setbp1 Setd1a Setd1b
